Curated Gene Ontology annotations of one organism
Evidence codes: EXP inferred from experiment

ketol-acid reductoisomerase activity (molecular function, GO:0004455)
- ilvC (Ketol-acid reductoisomerase (NAD(P)(+))): enables, EXP PMID:26644020; enables, EXP PMID:25172159

Organism: Ignisphaera aggregans DSM 17230
